Duck hepatitis B virus brown Shanghai duck/S5: curated Gene Ontology annotations
Source: UniProt-GOA
Evidence codes: ISS sequence or structural similarity

host cell cytoplasm (cellular component, GO:0030430)
- C (Capsid protein): located in, ISS
